primary coenzyme Q10 deficiency 3
Xenopus laevis, Alliance of Genome Resources disease annotations

A primary coenzyme Q10 deficiency that has material basis in an autosomal recessive mutation of the PDSS2 gene on chromosome 6q21.

Identifier: DOID:0070240
Synonyms: COQ10D3; PDSS2-related condition
Parent terms: is a coenzyme Q10 deficiency disease
Evidence codes: IEA electronic annotation

Associated genes (2):
- pdss2.L (decaprenyl diphosphate synthase subunit 2 L homeolog): implicated via orthology, IEA based on PDSS2 (Hsa)
- pdss2.S (decaprenyl diphosphate synthase subunit 2 S homeolog): implicated via orthology, IEA based on PDSS2 (Hsa)
